Monkeypox virus CD47-like putative membrane protein
Homo sapiens, Enrichr library Virus-Host PPI P-HIPSTer 2020

Set type: human proteins that interact, or are predicted to interact, with a virus or viral protein
Resource: http://phipster.org/

Genes (28):
ADRB2, ARHGEF4, ATM, B2M, BRCA1, CD47, CD8A, EGFR, ESR1, FN1, GRB2, HSPA5, ITGA4, KIR3DS1, LILRB1, LILRB2, PSMD4, SFN, SRC, STAT1, STAT3, VCAM1, YWHAB, YWHAE, YWHAG,
YWHAH, YWHAQ, YWHAZ
